# RasGef N

Organism: Homo sapiens
Source: Enrichr library Pfam InterPro Domains
Set type: genes whose proteins contain a domain or belong to a family
Resource: ftp://ftp.ebi.ac.uk/pub/databases/interpro/

Genes (20):
IPR000651 KNDC1 RALGDS RAPGEF1 RAPGEF2 RAPGEF4 RAPGEF6 RASGEF1A RASGEF1B RASGEF1C RASGRF1 RASGRF2 RASGRP1 RASGRP2 RASGRP3 RASGRP4 RGL1 RGL2 RGL3 SOS1
